microRNA set: Canx
Species: Mus musculus
Database: miEAA, NPInter mature

microRNAs (25):
- mmu-miR-124-3p
- mmu-miR-126a-5p
- mmu-miR-128-3p
- mmu-miR-145a-3p
- mmu-miR-148a-3p
- mmu-miR-148b-3p
- mmu-miR-1930-5p
- mmu-miR-1933-3p
- mmu-miR-196a-5p
- mmu-miR-196b-5p
- mmu-miR-3099-3p
- mmu-miR-327
- mmu-miR-328-3p
- mmu-miR-338-3p
- mmu-miR-3471
- mmu-miR-466l-3p
- mmu-miR-505-3p
- mmu-miR-509-3p
- mmu-miR-532-3p
- mmu-miR-582-3p
- mmu-miR-599
- mmu-miR-6539
- mmu-miR-687
- mmu-miR-770-3p
- mmu-miR-9-3p
